# positive regulation of primary miRNA processing

Organism: Macaca mulatta
Source: Gene Ontology annotations
Aspect: biological process
Evidence codes: IEA electronic annotation

Any process that activates or increases the frequency, rate or extent of primary microRNA processing.

Genes annotated directly (2):
- BMP4 (bone morphogenetic protein 4): involved in, IEA
- TGFB1 (transforming growth factor beta 1): involved in, IEA

Identifier: GO:2000636
Synonyms: positive regulation of pri-miRNA processing; positive regulation of primary microRNA processing
Parent terms: is a positive regulation of miRNA processing; is a regulation of primary miRNA processing
Regulates: positively regulates primary miRNA processing
